histone acetyltransferase binding
Homo sapiens, Harmonizome dataset GO Molecular Function Annotations 2023

Interacting selectively and non-covalently with the enzyme histone acetyltransferase. (Gene Ontology, GO_0035035)

Link: http://amigo.geneontology.org/amigo/term/GO:0035035
Set type: molecular function
Association: gene-molecular function associations from curated gene annotations
Measurement: association by literature curation

Genes (18):
MEF2A TAF7 TRIM68 BCAS3 SIRT2 PCNA SEM1 FOXP3 EGR1 CITED2 ZBTB7A PAX6 KANSL1L EID1 KANSL1 TRIP4 GLI3 STAT1
